Organism: Homo sapiens
Source: Human Phenotype Ontology gene annotations

Genes with this phenotype in their diseases (6):
- FKRP (fukutin related protein): Congenital muscular dystrophy with cerebellar involvement (ORPHA:370959, occasional)
- POMT2 (protein O-mannosyltransferase 2): Congenital muscular dystrophy with cerebellar involvement (ORPHA:370959, occasional)
- GMPPB (GDP-mannose pyrophosphorylase B): Congenital muscular dystrophy with cerebellar involvement (ORPHA:370959, occasional)
- POMT1 (protein O-mannosyltransferase 1): Congenital muscular dystrophy with cerebellar involvement (ORPHA:370959, occasional)
- POMGNT1 (protein O-linked mannose N-acetylglucosaminyltransferase 1 (beta 1,2-)): Congenital muscular dystrophy with cerebellar involvement (ORPHA:370959, occasional)
- POMK (protein O-mannose kinase): Congenital muscular dystrophy with cerebellar involvement (ORPHA:370959, occasional)

Phenotype: Fusion of the cerebellar hemispheres
Identifier: HP:0006899
Parent terms: is a Abnormal cerebellum morphology
